laxa
Homo sapiens, Harmonizome dataset GeneRIF Biological Term Annotations

Set type: biological term
Association: gene-biological term associations from literature-supported statements describing functions of genes
Measurement: association by literature curation

Genes (8):
- PYCR1 (pyrroline-5-carboxylate reductase 1)
- LTBP4 (latent transforming growth factor beta binding protein 4)
- FBLN5 (fibulin 5)
- ELN (elastin)
- EFEMP2 (EGF-like fibulin extracellular matrix protein 2)
- ATP6V0A2 (ATPase H+ transporting V0 subunit a2)
- RIN2 (Ras and Rab interactor 2)
- GGCX (gamma-glutamyl carboxylase)
